GO term: negative regulation of transport
Species: Canis lupus familiaris
Database: Gene Ontology annotations
Description: Any process that stops, prevents, or reduces the frequency, rate or extent of the directed movement of substances (such as macromolecules, small molecules, ions) into, out of or within a cell, or between cells, by means of some agent such as a transporter or pore.
Identifier: GO:0051051
Synonyms: down regulation of transport; down-regulation of transport; downregulation of transport
Parent terms: is a negative regulation of biological process; is a regulation of transport
Regulates: negatively regulates transport
Child terms with annotated genes: negative regulation of vesicle fusion (2); negative regulation of nucleobase-containing compound transport (3); negative regulation of lipid transport (11); negative regulation of intracellular transport (13); negative regulation of transporter activity (1); negative regulation of organic acid transport (3); negative regulation of transmembrane transport (33); negative regulation of monoatomic ion transport (31); negative regulation of endocytosis (23); negative regulation of secretion (64); negative regulation of protein transport (43); negative regulation of neurotransmitter transport (5); negative regulation of norepinephrine uptake (1); negative regulation of amine transport (6); negative regulation of synaptic vesicle recycling (1); negative regulation of intralumenal vesicle formation (1); negative regulation of sodium-dependent phosphate transport (1)
Aspect: biological process
Evidence codes: IBA biological aspect of ancestor; IEA electronic annotation

Genes annotated directly (1):
- ARL6IP5 (ADP ribosylation factor like GTPase 6 interacting protein 5): involved in, IBA; IEA

Further genes annotated to more specific terms (156):
STXBP3, KCNJ11, CRHBP, KCNK9, UNC119, COMMD1, KCNB1, ANXA13, ARHGAP8, ERP29, DYSF, UBAC2, GPM6B, WNK1, INPP5K, GJA1, RHBDF1, SYT4, NUP153, DPH3, SCT, THBS1, APOA2, LRSAM1, NOS1,
OAZ2, RHBDF2, PDE1C, RAP1A, MCUB, ITGAV, B2M, CRYAB, KCNH2, CRY2, INHBB, HAMP, OS9, SESTD1, HTR1B, OSR1, ANKRD13D, SIRT4, TRH, DRD4, WNK4, SPI1, LRPAP1, VPS35, ADRA2A,
PNKD, ACTN2, GHRL, CBARP, NPY2R, SVIP, NEDD4L, OPRM1, FAM3D, PROM2, ANKRD27, CAV1, PRKN, MMP9, PID1, LGALS3, NFKBIA, WNK2, CD200, TIFAB, CASQ2, RAB33B, SYT11, APOC2, ARHGAP1,
PKDCC, SFRP4, PTK2B, CRY1, GRB10, STK39, IRS1, PRKCB, YOD1, OAZ3, SP100, ABHD17A, DERL3, CRH, ANKRD13B, ERLEC1, SLC30A1, STX1B, SERGEF, WDR54, SNCA, NEU3, TNFRSF1B, KCNE5, KLF7,
LYPLAL1, TFF2, APOC1, CLDN3, CERS1, PXK, NPVF, NECAB2, LEP, CSK, NR1H2, GSK3A, SRRM3, PIM3, UCP2, CHGA, F2R, INS, CD36, PTGER3, KCNE3, STC1, FKBP1B, ISCU, DRD2,
DRD3, IL1RAPL1, FFAR4, NEDD4, APPL2, HMGB1, APPL1, ERBB3, RUBCN, RAB11FIP3, ADTRP, NOTCH1, NEUROG1, ANKRD13A, GABRE, DDX39A, CCR2, UBE2J1, FERMT1, TPR, ANXA1, OAZ1, SCAMP5, EGF, RSAD2,
PLN, PLSCR1, CRYAA, APOE, NOC4L, IRS2
